PEVONEDISTAT
Homo sapiens, DGIdb

Targets (5):
- UBA2 (ubiquitin like modifier activating enzyme 2): DTC
- SAE1 (SUMO1 activating enzyme subunit 1): DTC
- NEDD8 (NEDD8 ubiquitin like modifier): TTD
- NAE1 (NEDD8 activating enzyme E1 subunit 1): inhibitor; ChEMBL
- UBA3 (ubiquitin like modifier activating enzyme 3): inhibitor; ChEMBL, TdgClinicalTrial
